Curated Gene Ontology annotations of one organism
Evidence codes: ISS sequence or structural similarity

FAR/SIP/STRIPAK complex (cellular component, GO:0090443)
- CTTNBP2 (Cortactin-binding protein 2): part of, ISS

apical plasma membrane (cellular component, GO:0016324)
- CFTR (Cystic fibrosis transmembrane conductance regulator): located in, ISS

caveola (cellular component, GO:0005901)
- CAV1 (Caveolin-1): located in, ISS
- CAV2 (Caveolin-2): located in, ISS PMID:15703204

cytoplasm (cellular component, GO:0005737)
- CAV1: located in, ISS
- TES (Testin): located in, ISS

dendritic spine (cellular component, GO:0043197)
- CTTNBP2: located in, ISS

early endosome (cellular component, GO:0005769)
- CFTR: located in, ISS

early endosome membrane (cellular component, GO:0031901)
- CFTR: located in, ISS

endoplasmic reticulum membrane (cellular component, GO:0005789)
- CFTR: located in, ISS

endosome (cellular component, GO:0005768)
- CAV1: located in, ISS

membrane (cellular component, GO:0016020)
- CFTR: located in, ISS

membrane raft (cellular component, GO:0045121)
- CAV1: located in, ISS

nucleus (cellular component, GO:0005634)
- CFTR: located in, ISS

perinuclear region of cytoplasm (cellular component, GO:0048471)
- CAV2: located in, ISS PMID:18081315

pi-body (cellular component, GO:0071546)
- ASZ1 (Ankyrin repeat, SAM and basic leucine zipper domain-containing protein 1): located in, ISS

plasma membrane (cellular component, GO:0005886)
- CAV1: located in, ISS
- CFTR: located in, ISS

plasma membrane raft (cellular component, GO:0044853)
- CAV2: located in, ISS PMID:15569306

recycling endosome membrane (cellular component, GO:0055038)
- CFTR: located in, ISS

ATP hydrolysis activity (molecular function, GO:0016887)
- CFTR: enables, ISS

D1 dopamine receptor binding (molecular function, GO:0031748)
- CAV2: enables, ISS PMID:15569306

bicarbonate transmembrane transporter activity (molecular function, GO:0015106)
- CFTR: enables, ISS

chloride channel activity (molecular function, GO:0005254)
- CFTR: enables, ISS

chloride channel inhibitor activity (molecular function, GO:0019869)
- CFTR: enables, ISS

chloride transmembrane transporter activity (molecular function, GO:0015108)
- CFTR: enables, ISS

intracellularly ATP-gated chloride channel activity (molecular function, GO:0005260)
- CFTR: enables, ISS

oxysterol binding (molecular function, GO:0008142)
- CAV1: enables, ISS

zinc ion binding (molecular function, GO:0008270)
- TES: enables, ISS

T cell costimulation (biological process, GO:0031295)
- CAV1: involved in, ISS

bicarbonate transport (biological process, GO:0015701)
- CFTR: involved in, ISS

caveola assembly (biological process, GO:0070836)
- CAV2: involved in, ISS PMID:12633858

cellular response to cAMP (biological process, GO:0071320)
- CFTR: involved in, ISS

cellular response to forskolin (biological process, GO:1904322)
- CFTR: involved in, ISS

chloride transmembrane transport (biological process, GO:1902476)
- CFTR: involved in, ISS

endoplasmic reticulum organization (biological process, GO:0007029)
- CAV2: involved in, ISS

endothelin receptor signaling pathway (biological process, GO:0086100)
- EDN1 (Endothelin-1): involved in, ISS

intracellular pH elevation (biological process, GO:0051454)
- CFTR: involved in, ISS

male meiotic nuclear division (biological process, GO:0007140)
- ASZ1: involved in, ISS

membrane hyperpolarization (biological process, GO:0060081)
- CFTR: involved in, ISS

mitochondrion organization (biological process, GO:0007005)
- CAV2: involved in, ISS

multicellular organismal-level water homeostasis (biological process, GO:0050891)
- CFTR: involved in, ISS

negative regulation of cell population proliferation (biological process, GO:0008285)
- TES: involved in, ISS

negative regulation of endothelial cell proliferation (biological process, GO:0001937)
- CAV2: involved in, ISS

obsolete vesicle docking (biological process, GO:0048278)
- CAV2: involved in, ISS PMID:12743374

positive chemotaxis (biological process, GO:0050918)
- MET (Hepatocyte growth factor receptor): involved in, ISS

positive regulation of dopamine receptor signaling pathway (biological process, GO:0060161)
- CAV2: involved in, ISS PMID:15569306

positive regulation of endothelial cell chemotaxis (biological process, GO:2001028)
- MET: involved in, ISS

positive regulation of protein localization to nucleus (biological process, GO:1900182)
- EDN1: involved in, ISS

receptor internalization (biological process, GO:0031623)
- CAV1: involved in, ISS

response to endoplasmic reticulum stress (biological process, GO:0034976)
- CFTR: involved in, ISS

semaphorin-plexin signaling pathway (biological process, GO:0071526)
- MET: involved in, ISS

skeletal muscle fiber development (biological process, GO:0048741)
- CAV2: involved in, ISS

sperm capacitation (biological process, GO:0048240)
- CFTR: involved in, ISS

spermatogenesis (biological process, GO:0007283)
- ASZ1: involved in, ISS

transepithelial water transport (biological process, GO:0035377)
- CFTR: involved in, ISS

transposable element silencing (biological process, GO:0010526)
- ASZ1: involved in, ISS

vesicle fusion (biological process, GO:0006906)
- CAV2: involved in, ISS PMID:12743374

Organism: Atelerix albiventris
